Organism: Xenopus tropicalis
Source: Gene Ontology annotations
Aspect: cellular component
Further genes annotated only to more specific terms: 1107
Evidence codes: IBA biological aspect of ancestor; ISS sequence or structural similarity

Genes annotated directly (1):
- fmr1 (fragile X messenger ribonucleoprotein 1): located in, ISS

Genes annotated directly: is active in, IBA (24):
actn1 actn2 actn3 actn4 atp1a2 LOC100494783 LOC116408406 morn4 pten rac2 rhobtb1 rhobtb2 rhog rhog2 slc12a2 slc6a11 slc6a12 slc6a6 sptan1 sptb sptbn1 sptbn2 sptbn4 sptbn5

GO term: cell projection
A prolongation or process extending from a cell, e.g. a flagellum or axon.
Identifier: GO:0042995
Synonyms: cellular projection
Parent terms: is a cellular anatomical structure
Child terms with annotated genes: plasma membrane bounded cell projection (1111)
